Disease: Leg Ulcer
Species: Homo sapiens
Database: DisGeNET, all sources
UMLS: C0023223
Class: Disease or Syndrome

Score below 0.1, mostly text-mined (40):
IL1B, PLG, TNF, PARP1, BCL2, CAMP, COL11A2, COMP, CLDN3, DEFA1, DEFA3, F2, F13A1, GJA1, HBA1, HBA2, HGF, ICAM1, IL6, ITGAL, ITGB2, MMP2, SERPINE1, PLAU, SCD,
CCL3, CCL4, SDC4, SELE, CLDN5, TRV-AAC1-4, VEGFA, NRP1, CLDN1, KL, CCL4L2, ABCB5, CCL4L1, OCLN, RN7SL263P
